# uridine phosphorylase activity

Organism: Sus scrofa
Source: Gene Ontology annotations
Aspect: molecular function
Evidence codes: IBA biological aspect of ancestor; IEA electronic annotation

Catalysis of the reaction: uridine + phosphate = uracil + alpha-D-ribose 1-phosphate.

Genes annotated directly (2):
- UPP1 (uridine phosphorylase 1): enables, IEA; IBA
- UPP2 (uridine phosphorylase 2): enables, IEA; IBA

Identifier: GO:0004850
Parent terms: is a pyrimidine-nucleoside phosphorylase activity
